# ZIC3 (Zic family zinc finger 3)

Organism: Homo sapiens
Source: ChEA3 tissue library, prostate
Content: genes co-expressed with the factor in samples of this tissue

Co-expressed genes (300):
USP9YP27 RP11-32B5.2 XKRYP7 XKRY NAP1L2 IGLV3-22 RP4-613B23.5 REG1B USP9YP6 AC231657.1 GP2 RPL36AP26 DYTN MDH1B TAF15 RASSF3 USP9YP32 USP9YP7 EDA MTND6P21 BLK HNRNPH2 PEX10 HNRNPA1P16 AGGF1P8
SEPTIN3 DYNLL2 GLYR1 HOXC6 GMNN NALF2 RBM15B YIPF6 CSPG5 MAZ RP11-357E16.1 HIRIP3 TRAV38-2DV8 JPT2 ABCD1 INS PDIA3 YWHAE PRKCD REG1A POLD2 MAGEE1 OR5B2 HMGN1P34 EIF4G1
RAB3A FNDC10 CBX2 EXOC3L1 RAB39B SUMO2P19 PITPNA PCYOX1L RP11-178C3.1 CSAG3 MAOA FRG1BP PAK4 FOLH1B LIMCH1 TTYH2 USP9YP34 EEF1A2 TTLL12 FOLH1 WDR82 ARHGAP19 RAD23B NDUFB10 TMSB15A
ZEB2P1 GDF1 PODXL2 DCAF6 EARS2 GAGE2E PRPS1 DUX4L37 PRPF19 PYCR1 DIRAS1 OSBP LARS2 PAICS ASNSP1 RTN4RL2 KIF3B MIMS2 NLGN4X GABRA5 PRR15L CTAGE15 SNRPD3 ST20-MTHFS RP11-463D19.2
HSD17B1P1 SLC25A10 CYP2C19 PIERCE1 TSPYL4 RPL29 C9orf43 ATP6V0E2 TIGD7 HNRNPK DHFR CENPU RTL8A RCN2 CSAG1 STEAP1 GSR FECH PIK3R2 EN2 CYP2C18 MTND5P1 MBLAC2 NEIL2 MAGEA6
ALOX15 IGHV3-36 MLST8 MRPS27 DASS-161H22.6 RPL36A CDH12 GRK1 LMNB1 TRUB1 MPP2 RP11-371E8.4 NUP210 TUBG1 RP11-849F2.7 PABPC1 XPO7 HNRNPF ADGRL1 IGHV1OR15-6 CBS LMX1B SMKR1 VCX NETO1
PNPO MAGEA3 CBX8 TOP1 MLLT1 RALYL NUDT16 EPHA6 PFKFB1 GABRB3 POU2AF3 PPP3CA HDAC2 LHX2 SMARCD2 NDUFV2P1 AKAP1 FGFRL1 RMI1 BCAS2P1 GTF2A1 ERI2 NHERF1 ALDH18A1 MAGEA2
ZNF155 CAMKK1 LSM14B PIK3CB AHSA1 OGDH RAB6B GTF2H2C WNT10B HNRNPUL2-BSCL2 SRP9P1 GYG2 GPR158 SYNE4 BP-2171C21.6 EIF2AK1 NXT2 CS NEK4 RCC2P5 REG1CP STIP1 ELAVL1 FOXRED1 HNRNPL
ETFRF1 DAG1 ECH1 CTC-360J11.4 SLC25A14 WDR88 WSB2 MPC2 RP11-835E18.4 CPT1A ATIC UBQLN2 NONO CELF1 RP11-555K2.2 MRPL24 RP11-496I2.5 ATP6V1G2-DDX39B MLX PABPC5 TSR2 PPIB APLP1 VPS26B DLG3
STK32C OR8A1 ABCF3 NSF SS18L1 CNOT6 TNPO2 UBFD1 MSL3B UBE2E2 OR8G3 SOCS7 MAGEF1 CHPT1 PNMA3 APEX1 ZNF664 RP11-566K19.11 ZNF287 RP11-548K12.10 RP5-1028K7.3 KIF1A ACLY AIFM1 CSAG4
PAGR1 TTC3P1 OTULINL PACSIN1 KMT5A RNF208 SMC1A LRFN1 CCDC117 MYADML2 RP11-697E2.12 CBX1 MLH1 MTARC1 WBP11 ATP4B APEX2 TIMELESS PDHX SOX8 ZNF682 MTFR1 MTCYBP21 RBM10 AMHR2
RUVBL1 PTGES3 AC011290.5 CAB39L BEX3 SLC27A2 PIP4K2B MARCKSL1 DUX4L35 ZNF239 RHOU SLC16A6 C20orf96 KDM6A UBB CENPIP1 ZBTB45 UPRT JPT1 BRD3 RANBP3L MTND4P4 STK39 FOXM1 CAPRIN1
